# Cytosolic small ribosomal subunit

Organism: Homo sapiens
Source: Enrichr library Jensen COMPARTMENTS
Set type: proteins located in a subcellular compartment
Resource: http://compartments.jensenlab.org/

Genes (38):
FAU, HBA1, HBA2, MRPS18A, MRPS18C, RPS10, RPS11, RPS12, RPS13, RPS14, RPS15A, RPS16, RPS17, RPS18, RPS19, RPS2, RPS20, RPS21, RPS23, RPS24, RPS25, RPS26, RPS27, RPS27A, RPS27L,
RPS28, RPS29, RPS3, RPS3A, RPS4X, RPS4Y1, RPS4Y2, RPS5, RPS6, RPS7, RPS8, RPS9, RPSA
